Organism: Escherichia coli K-12
Source: Gene Ontology annotations
Aspect: molecular function
Evidence codes: IBA biological aspect of ancestor; IDA direct assay; IEA electronic annotation

Genes annotated directly (1):
- sseA: enables, IDA PMID:11445076; IEA; IBA

GO term: 3-mercaptopyruvate sulfurtransferase activity
Catalysis of the reaction: 2-oxo-3-sulfanylpropanoate + [thioredoxin]-dithiol = [thioredoxin]-disulfide + hydrogen sulfide + pyruvate + H+. Note that 2-oxo-3-sulfanylpropanoate is also known as 3-mercaptopyruvate.
Identifier: GO:0016784
Synonyms: 3-mercaptopyruvate sulphurtransferase activity; mercaptopyruvate sulfurtransferase activity
Parent terms: is a sulfurtransferase activity
